Set: intestinal disease
Species: Homo sapiens
Database: Harmonizome dataset DISEASES Text-mining Gene-Disease Association Evidence Scores
Description: A gastrointestinal system disease that is located_in the intestine. (Human Disease Ontology, DOID_5295)
Set type: disease
Association: gene-disease associations from automated text-mining of biomedical literature
Measurement: association by text-mining

Genes (2140):
NOD2, ATG16L1, TNF, CRP, STK11, MPO, TPMT, RET, CD4, ALB, IRGM, CD79A, EDNRB, IL10, IL1B, DLG5, SLC22A4, TNFRSF1B, LCA10, HTR3A, EDN3, TLR4, NOD1, TAC1, MADCAM1,
SOX10, TNFSF15, APOLD1, IL6, LTF, GDNF, MLN, ICAM1, IL23R, SLC22A5, ACHE, ALPP, ALPG, ALPL, NKX2-3, PYY, SST, FOXP3, GCG, VIP, LCT, STAT3, PTGS2, MUC2, LYZ,
ATP12A, CXCL8, GAST, ATP4A, CFTR, OCLN, OPRM1, TLR2, CCK, PTPN2, TGFB1, SEL1L, SOD2, ITM2B, NPS, ITGA4, DEFA5, TNFRSF1A, TFF3, MRAP, IL2, PRTN3, CD68, TLR5, NTS,
IL1RN, TP53, TJP1, S100A12, IGHV1-2, IL10RA, CLDN1, CCL25, GHRL, IL17A, GUCY2C, MYO9B, TF, ITPA, CCL20, CELA1, GOT2, RAG2, HLA-C, CLDN7, ZEB2, CELA3B, RIPK2, CAT, TACR1,
IGF1, ITGAM, TTR, PNLIP, BPI, INS, CCR6, MYLK, NFKBIA, ABCB1, VCAM1, PPARG, PHOX2B, CD40, TBX21, ITGAE, NOS2, POMC, CALCA, ITGA2, IL22, CASP3, NPR1, F2, CARD17P,
MYD88, IL23A, CTSG, CARD8, SI, SELP, IL4, CSF2, MIF, DEFA6, TRAC, TRPV1, FTH1, MYLK3, MLNR, SLC6A4, IL2RA, FTL, NR1I2, IL18, GOT1, CXCL10, CCR9, SERPINC1, TFF2,
IL11, F5, NLRP3, CSN1S1, PHB2, TLR9, CALB2, ACADS, PSMG1, GPX1, HTR4, PPY, NR3C1, GP2, CD86, CXCR3, S100A9, GPX4, CCL2, CDH1, CXCL1, SLC10A2, VDR, GPX5, MICA,
GLP2R, CD80, ALPI, IL1A, CTLA4, CIBAR2, CHGA, PTH, AQP8, NRTN, MUC3A, PLA2G1B, FGF7, KRAS, MMP9, HP, HPR, HRAS, LEP, STAT6, HMOX1, DECR1, SLC26A3, SELE, BGLAP,
RAG1, ELANE, CEACAM6, MEFV, ELAVL3, MPI, NCF4, PTPN22, CD19, IL13, NCAM1, STAT1, HLA-B, ICOSLG, F2RL1, ENO2, MMP3, STK11IP, CAMP, SELL, CLDN4, PTPN12, GFRA1, HPS1, MUC19,
CD34, TPM1, CD44, NELFCD, JUN, NRAS, GGT1, FUT2, F3, MBL2, PNN, NPY, SLC11A1, XPNPEP1, CRH, XBP1, ERAP1, NR1H4, IL21, PTPRD, PTEN, DEFB4A, IL10RB, CHI3L1, CLDN3,
STAT4, CARD9, RNF186, MGAM, SERPINA1, TIMP1, CD40LG, VEGFA, AKT1, L1CAM, PTPN11, NFKB1, SBNO2, CXCL9, SMAD7, PCNA, PTGER4, FOS, GAL, BAX, PER1, LY96, KLK3, KNG1, FASLG,
LACC1, MUC5B, HBEGF, CALCOCO2, SOCS3, ORMDL3, TPH1, BCHE, SAA1, STRADA, TNFRSF6B, ITGAL, PROS1, MAPK14, IL32, FGF2, CBLIF, IL12B, LRRK2, FUT4, KLRB1, JAK2, HPS4, IL6R, REG4,
CCR5, TFF1, PLA2G4F, HLA-A, MMP1, CCNY, NOS1, MUC6, ACE, DPP4, SLFN12, FN1, CAMKV, SYP, IL17REL, MTHFR, ADSL, DNTT, REG3A, BTNL2, S100A8, HPS3, MLH1, UCN, SLC9A3,
IL33, CA2, INAVA, B3GAT1, RORC, DMBT1, RNASE3, SLC6A14, IL18BP, IL18R1, B2M, ALOX5, PSPN, ZNF365, PCLAF, GRP, TNFAIP3, IL18RAP, F13A1, HBA2, CHRM3, MSH2, CMA1, KRT20, CLDN8,
SDC1, HMGB1, ECE1, REL, GIP, CD83, MEP1A, HSPA4, ICAM3, MNX1, CCR2, MMP2, LBP, IFITM1, PHB1, CXCR2, CDX2, EBI3, CD276, MMP7, TACR2, F8, ADAM17, ATN1, CHAT,
KRT7, MTOR, CXCL5, LTA, GPBAR1, MBTPS1, FAAH, SMAD3, TSLP, PLG, BMPR1A, HSPD1, TFRC, CD69, GPX2, HPN, NLRP6, IL1R2, CLPS, MAST3, GSTA1, HPS5, REG1B, TUBE1, SRC,
TLR1, RETNLB, ECM1, PER2, HLA-DRB1, SAA2, FABP6, ISX, CD209, SLC37A4, FGF19, DEFA3, REG1A, CCL3, HBA1, LCK, CX3CR1, CXCL2, ARTN, SMUG1, SPG7, NOS3, CYP2D7, GSTA3, GSTA2,
CUZD1, PTPRN2, IFNG, GIT2, MUC1, CYP3A4, CYP2D6, CXCL11, IL22RA1, CD1D, FKBP4, IGFBP3, IDO1, RASGEF1A, LARS1, MICB, GSTA4, PSTPIP1, A1BG, SPINK4, IL19, OR10T2, CTRC, CGN, HOXB5,
CCL11, ANXA5, PTCH1, TAGAP, IL15, CCN2, MST1, CD163, CCL5, XDH, FGF10, TLR3, PPARA, CCR7, GUSB, TYMP, BCL2L1, CD5, PLA2G2A, DUOX2, PRRC2A, KLRK1, CNR1, CXCR1, CXCL12,
CRHR1, CIRBP-AS1, PKM, LCN2, IL16, HMGB2, HAMP, TLR6, FKBP15, CDKN2A, SMAD4, NQO1, IRAK3, WDR6, PLA2G4E, MMP12, GZMB, PHACTR4, LTBR, RETN, TNFRSF25, PGF, KIFBP, TGFB2, ATG5,
STK10, UBE2L3, PIGR, CAB39, IRF1, TREM1, NUDT15, PAX3, FLNA, KIF26A, FRMPD2, HEATR3, MGP, ITLN1, GATA3, PPIG, ODC1, RER1, JAK3, AP3B1, RAC1, SPHK1, BRCA2, NOTCH1, ARRB1,
PRF1, CX3CL1, IRF5, LRG1, CCR3, CCND1, PHF20, TNFRSF11B, IFNB1, P2RX3, ARL4A, TMEM183A, MUC4, KCNMA1, TBXAS1, TCERG1L, ATG2A, P2RX7, TSPO, EPX, PRSS1, KCNN4, NTF3, HNF4A, ADAD1,
AGR2, IL27, NKTR, NDUFS7, DUOXA2, SPMIP8, NHERF1, GHSR, IL7R, HRH2, DNM2, ERAP2, SRY, DEFB1, LTA4H, KLKB1, IFITM3, ESAM, CD1C, ACAP1, TRPA1, MUTYH, PECR, BSG, SLC25A16,
ABHD3, NRSN1, OR5V1, VPS26B, OTUD3, ACD, TH, CD55, ATG4A, TNFRSF14, IFNA1, VWF, NFKBIZ, NDUFS4, PTPRH, AQP3, TRBJ2-5, OR4F29, FGF1, QTMAN, GGT2P, SELPLG, TNFRSF18, PGRMC1, LAP3,
SLC18A3, PROKR1, TREH, CCL21, THBD, CP, CSF3, CCL28, ACTB, NGFR, MAPK10, GFRA2, CXCL16, CABIN1, PRKAR1A, ACSM3, ATG4C, KLB, TMPRSS15, EDNRA, ZMIZ1, CLDN15, SLC38A9, TNC, NLRP1,
PPP1R14A, IL7, MME, EGFR, CYGB, F11R, HERC2, ITGB7, HLA-E, PARP1, MAPK8, LAX1, IL17F, IL27RA, FFAR2, SEMA3D, TJP2, S1PR1, NLRP11, SLC15A1, IL26, TRAF4, HNF4G, MITF, IKBKB,
ACTG1, PLAT, ACP3, SPHK2, RUNX3, DCLK3, AHR, RIPK3, BLTP1, YDJC, HOXA4, C3, CHST2, TNFRSF4, HPRT1, CLCN2, CYLD, IL31, MRC1, CDKAL1, MMP10, NLRC4, TST, MMP26, NGF,
PIK3C2A, CATSPER3, GAPDH, ADM, UNC5CL, GGH, SPP1, ITGB2, AREG, TGFBR2, CTSD, DNAH8, HERC6, PDE4A, COL1A2, OR10R2, ENO1, RELA, C5AR1, SRCIN1, ALG8, AQP10, CCL13, NOX1, PIGA,
NAT2, COL7A1, MSH6, CEACAM1, ULK1, IL1R1, RAC3, PRDM1, AOX1, LCN6, CCL26, PGM2L1, RDH11, SLC7A13, LAMB1, SDF4, OR10K1, TYK2, THRA, CASP8, PARD3, ANXA1, PTGS1, DUOX1, TTC7A,
KIF21B, NRG1, PPT1, MMP8, LGALS3, ALDH1A2, NPSR1, AGER, ARHGEF16, ZNF185, RPL7P32, WBP4, PER3, NDUFA5, DEFB104B, LPGAT1, IL5, NOL3, RAVER2, ENTPD1, P2RY6, NT5E, GSTM1, AMD1, CPB2,
EIF2AK3, PTPRC, TNFSF4, AVP, BIRC3, SPINK1, ORM1, ZSCAN9, DNAJB5, LGR5, FERMT1, FNBP1L, HAND2, IL17C, CCL4, ATG12, MED28, ARRB2, CCL8, GNAI2, DBH, NLRP4, CPAMD8, G6PC1, NAMPT,
BACH2, MIDN, WNT2, IL12RB2, HLA-G, ELF3, NEU2, DEF8, PDIA4, IGSF6, MMP19, TRAIP, PSKH1, DEFB114, CEACAM8, MORC4, KPNA1, NAA50, CD38, WDFY2, CD47, ZNF300, CD160, PTGES, ESR1,
PLAU, HLA-DRB4, ATP5F1D, P2RY13, NDFIP1, ICAM2, NFE2L2, INPP5D, IGFBP5, SEC16A, H2AC16, H2AC13, H2AC15, CDKN1A, SLCO2B1, CLC, REG3G, LOX, STX2, ATG7, BET1, RNASE2, THBS1, TRAF6, PARD6A,
SUMF2, APOB, MIR146A, HECA, MIR21, NFKBIB, FCN2, PIGV, KLK1, NDUFA13, FUT3, CLDN5, FCGR3A, MAPK3, IRGC, BTNL8, BTNL3, TNNC1, FOXF1, CLMP, CFLAR, GSTT4, GSTT1, ZBTB25, CD27,
CREB1, LGALS2, COL3A1, HES4, CD6, DAGLB, DNMT3B, HSD17B6, GLB1, ST8SIA2, CHRNA4, FBN2, RNF19B, LTB4R, RBPMS2, ADCYAP1, MBOAT4, KCTD12, MORN2, ATG10, ARPC2, PRAMEF20, HSF2, MMP13, RAB32,
INSC, EYA4, C10orf67, HOGA1, NAT9, GNA12, VIPR1, HLA-DMA, FOLR2, UBE4A, WNT1, TRPC4AP, CR1, B3GALT5, CCKAR, SLPI, EXOSC1, MICU3, MICU2, SPMAP2, SMTN, TMOD1, ARG1, MMD2, ARHGEF2,
AICDA, RNASEH2A, TCP11, CASP9, TRH, NT5C, MTMR3, P4HA2, RB1CC1, CADM1, SLC25A30, THY1, HSF4, SMAD2, MECP2, PPBP, IGBP1, MIR19A, FZD5, MPIG6B, TIA1, PNOC, ABCC4, PDPR, ESR2,
IL12RB1, G6PC3, IRF6, EDN1, REEP6, FHIT, NLRP12, LAMB2, CREM, IL4R, NELL1, ERN2, ALAS1, HPS6, PDCD1LG2, TNFRSF17, MED12, CYP2E1, PUS10, SLCO6A1, ABO, MYL6, P2RY2, PINX1, PITX1,
KDR, BECN1, CCL16, TRAF5, CD33, PPP1R12A, GSDMB, NSL1, APAF1, BRCA1, CXCL6, LYRM4, PDGFB, KRT8, MDK, RSPO1, CD36, EDIL3, TOLLIP, AFP, APC, NPL, HPGDS, SLC51A, PADI4,
AIRE, TMEM164, FLOT2, PKLR, ATG4D, MDH2, MS4A3, MIRLET7E, SEBOX, F10, TIMP3, JMJD7-PLA2G4B, CCDC88B, SLC75A1, FLT1, NDUFS3, GNRH1, HPSE, CALR, FPR1, EPB41L5, SLU7, FLOT1, HSH2D, WNT5B,
S100B, ACP1, PLA2G4B, JAK1, COG6, MED22, ASAH2, RARRES2, MEN1, PLA2G10, HELB, PGLYRP1, IMPDH1, NF1, CALB1, MIR192, TCHH, FGD1, HES2, IL33R, NOVA2, PSMB10, KSR1, BTN3A3, MMP28,
PTPRS, KIR2DL3, SLC26A2, EGR1, TAC3, CASR, IRF4, PON1, SLC26A9, AOC3, UBD, ACTG2, HLA-DQB3, NOXO1, USP3, HOXA13, AEBP2, WAPL, RFX6, GPC2, GZMA, CYP2C9, CCL19, NLE1, ULK2,
TNFSF14, ENPP7, TCF4, IL20RA, SLC16A5, PDZK1, PANX1, COX5A, BLOC1S3, AGPS, MAPKAPK2, SAR1B, PILRB, SIRPA, GNPTAB, SCARB1, PLA2G2E, NAT1, CHIA, GHR, CHPF2, SOCS7, PLAA, FCRL3, OR10K2,
MET, ZNF444, DNAJC17, SLFN5, SLC22A1, PRKN, CYLC2, MCAM, CCL14, SLC15A4, MIR31, CPA3, MKI67, ABCG2, CDH2, SHH, TPI1, REN, CCL22, PLA2G4A, FGFR2, LIPI, MARVELD2, CISH, TBC1D23,
NIPSNAP3B, CLEC4A, SERPINE1, VPS28, DCXR, GPR146, CRHR2, ECD, PPP3R2, ACKR1, PDYN, AMPD3, SNRPD1, PEX14, RAB7A, MAP9, KDELR1, MAT1A, GML, BIN3, NCOA1, GPI, DYNLRB1, PATE1, ELSPBP1,
HES5, PDSS1, IFT122, HSPG2, QRSL1, GPR161, GFRA4, GNB3, GLRA1, MAPK1IP1L, CSGALNACT2, PLEK2, DPF3, MBTPS2, PFAS, ATP5PF, CPOX, PPT2, PLEKHG5, MYO18A, FOXD3, DTNA, SRF, IGLV2-14, NTN3,
DNAJC15, PIGO, GIT1, FAM3C, EDEM2, TACR3, DRC5, YJU2B, USP32, ATG14, GFRA3, TLX3, PGAP2, SVEP1, IDH2, ARHGAP15, SIX2, FAT4, IARS1, SEMA3A, ECE2, INTS5, SLC24A5, NRG3, USE1,
NXPH1, NXN, GALM, PELO, TRNAU1AP, SLC7A2, L3MBTL3, COL4A6, PIK3R4, SLC17A5, NUF2, CD3E, PEAR1, EGR2, KCTD5, FREM1, TADA3, RAPH1, FGFR4, SIM2, MFF, PKNOX2, INMT, WARS1, UGGT1,
SNAI2, MYO1B, FOXQ1, TEF, CCKBR, TUBB2A, DYM, FABP7, IGLV3-10, BMP4, AKR1D1, AMER1, ARHGEF3, CAPS2, WNT9B, FRS2, ANKRD11, GAP43, NTRK3, TBXT, HMOX2, SENP6, NMUR2, QTRT1, GRB2,
CREG1, ALK, TCOF1, TUBB, OVGP1, ASCL1, SEMA3C, MIR95, NUFIP1, COTL1, SUCLG1, UCHL1, BMPR1B, TRAPPC6B, NOG, IGLV5-52, KCNN3, TSPAN8, CDAN1, CTNNAL1, THEMIS, CAPN8, KCNIP4, PRKX, IDH1,
CLEC3B, DYNLT1, NCBP3, WNT8A, SPRY2, NALCN, LHFPL5, APLF, ARNT2, HDGF, IQGAP2, UPF3B, SH2B1, COMT, MED4, SLC6A20, HMBS, EFEMP2, BCKDHB, SLCO3A1, NPAS4, PGA3, PGA4, WNT8B, NEFH,
NAP1L1, NLGN2, NKX2-1, SH3BP5, CLCA1, RPL3, PTPN7, PCYT1A, SPAG7, TMC1, PDS5B, CYP1A2, ADH7, DAAM2, UBE2L6, KIT, IGLL5, ARMC10, RHCE, ZNF224, SOX8, SNRNP70, PDS5A, GABARAPL1, PNP,
H1-3, OPRK1, HOXB7, SHKBP1, MORF4, KRT13, CACNB4, ARAP2, GRK4, ENDOU, NHS, SLC25A18, HK1, MPLKIP, ASMT, PLCH2, REXO2, POMGNT1, OPRD1, MRO, C11orf40, PDLIM5, CELF2, CHD3, LRATD1,
PIN4, PTDSS1, IMPA1, EZH1, TIMM13, GBGT1, ALDH3A1, IRX2-DT, BMP10, KITLG, EED, THRB, SAMM50, GSAP, FBLN1, NDUFB9, AKAP5, ADRA2A, FBLN5, XPO4, JAG2, ABCF2, LPCAT2, IFI35, CTSC,
MST1R, OPRL1, EFEMP1, ASIC2, SCNN1D, TAS2R38, EMP1, PANX2, NEFM, ONECUT3, MYLIP, IGLV2-8, ADH1A, TNIP1, DMP1, CDHR2, ANGPTL3, VPS72, TAS1R1, TECR, CYP2B6, PURA, CD59, PRLH, RNF112,
CLDN12, ATP1B1, CPLX3, RNF25, LCOR, NPR2, SEMA4D, SMARCAL1, AAAS, FECH, DUSP11, CLEC4M, SNRNP40, BBS2, TBK1, PITX2, MEMO1, VPS13D, LRRC38, KCNQ5, JMJD6, KPTN, PPA1, PGM1, GYPA,
UVRAG, ERCC8, MTUS1, DAPK3, SLC6A8, ADH4, PPP4C, ARSH, SAE1, FGFBP1, USF2, S100G, SLC29A2, ARID3B, ALDH4A1, NAGA, TCN2, GALE, DGAT2L6, ATRX, NARS1, SERPINA4, SMC1A, HIF3A, MOB1A,
TES, FAS, RAET1E, SEMG1, ZCCHC7, NPPA, ABRA, INF2, USP9X, ACAT1, RRAS, TMPO, CHRM4, PNMA1, OR5K2, INVS, BMP2, NRP1, SRI, HOPX, PORCN, HM13, CCDC110, THEM4, TOX,
RFX1, KCNK2, NDUFS2, HSPA9, NCS1, SFTPD, ISL1, FBF1, TNNT1, MIOX, ISYNA1, HTR1A, GNAQ, COG7, PEX10, CAB39L, ACOT7, MYO5A, GPANK1, CRYGD, AQP4, LRCH4, HMGA2, PARVA, DHX9,
HAND1, PRSS3, MYBPC1, SEMA7A, FSCN2, SIN3A, SCN5A, STRA6, CYP19A1, CEL, PLOD2, GPR55, ACTA1, SBDS, PGC, SNX9, ADD3, UST, SERPIND1, NUAK1, LRBA, COX4I2, OR6B2, CXCL3, TP63,
TSC2, DCLK2, MTTP, TNFRSF21, HOXB3, TRIM37, CEP290, SUSD6, RBFOX1, RTP1, TFAP2C, EDA, HHAT, TRIM31, KRT9, SLC67A1, CACNA1B, KNTC1, PALB2, LAMA5, NHERF4, SERPINF2, DNAJB1, ZFP90, STAB1,
SAMD14, ALG6, FOXF2, SMARCA4, CYTH2, NTRK1, NES, PSD, SH3GL1, LIN54, EDN2, SYN1, CCDC122, KYNU, PIK3C3, BRSK1, PDCL3, SIL1, DSCAM, KLRD1, PODXL, CFAP74, FILIP1, ACAP3, RHD,
KCTD7, CLDN2, RAMP1, RRAGD, BBS12, USP39, CPS1, ARL6IP5, ARID3A, SLC8A2, MIEN1, NLGN1, TOB1, NINL, ANO1, DLL1, CLEC2D, IGHD3-10, EPN1, WASHC4, USP40, OLFML3, STMN2, MAN2C1, MYOF,
CNTN6, CDC37, SGTA, CALD1, DIXDC1, SLC2A2, CHRFAM7A, HSD17B10, MTRR, MCM8, SEMA5A, SIX1, ABCB8, VNN1, CNTFR, NR1D1, GAA, NXT2, STPG1, RTL9, ABCC9, KHDRBS3, UBE2A, LIG3, CYS1,
ATP8B1, DVL3, SMURF1, PGLYRP4, IHH, MIOS, JAKMIP1, NIT2, BMP5, CLDN14, PMM2, PROK1, PMS1, TRAPPC10, FGB, CTSH, SLC25A3, NLRP5, SDC2, WRNIP1, CYP2C8, BAZ1A, AVIL, CNOT2, PHOX2A,
SCNN1A, CALCRL, THNSL2, AGTR1, BMP2K, NPEPPS, FOLR1, HS3ST2, TNFRSF11A, EBF1, DDC, AK6, GABRE, SLC6A2, HOXD9, USP14, KPNA4, P4HTM, MID2, SIX5, ITGB4, CD96, TAS1R3, CAPN2, PPARGC1B,
LGALS1, CBARP, OCM2, ATP1A1-AS1, PPIE, SIGLEC10, SOS2, MARK4, LRRC4C, ATF6, SKAP2, NCBP1, STAT5B, ATAD3C, GLP1R, CCNA2, CLEC2A, VGF, SLC5A11, PSME2, P2RX5, OCM, NPAT, EFNA2, ACP2,
AMMECR1, TSC1, AZU1, DKKL1, UBE2D2, FUT8, PLEK, JPT1, SP9, CLCN6, HSP90B1, CRPPA, EPGN, U2AF2, SOX9, CD48, CYP2C19, IGLV9-49, CD1E, CCNT1, ANTXR2, FBXO42, TRO, FOXC1, DPP6,
WNT3A, SPART, SELENOS, HCRT, CANX, CHEK2, MMP14, AKR1C4, TP73, DERL3, CD58, RHEB, GPT, MRPL58, POU2AF2, PLVAP, MTA1, PRKAA2, ADD1, LILRA2, HSD11B1, MAOA, AQP9, IGLV5-48, LYPD1,
GALR1, PLS3, FMN1, RIGI, MYH1, CCNB2, PARP2, HNRNPAB, MLST8, GRB10, MEIS2, DFFA, RAB25, CIRBP, DLX5, RAB13, DHRS9, MARK3, MARK1, NDUFB8, TMEM245, CLEC3A, MATN1, ALMS1, THRSP,
MATK, GUCY2F, MYOCD, MARK2, CLEC2B, NIPBL, ATM, PRODH, BTK, ADGRV1, SLC5A2, GNS, ATXN7, ALDOC, AGA, RGS5, HLA-DOB, CSN3, AURKC, AATF, ADCY5, PRKCG, CRLF1, YES1, COLCA1,
ATF5, KCNE5, PDPN, DPYSL5, ENGASE, THBS2, GSS, FSTL1, ADH1B, COX4I1, SLC43A2, SLC6A1, LUM, CDIPT, SHMT2, BDP1, NONO, GRHL1, PRL, FZD2, INHA, ANGPTL7, CAMKK2, BMPR2, PMS2,
SHF, FDPS, NBPF10, CLCA4, RTN4R, CPA6, ALDOB, TFAM, ATP6V0A2, EPHB4, FBL, TAGLN, FNDC3A, PTS, FKBP1A, SALL4, GATA4, GNA11, ST13, CCL18, GHRHR, EFNB2, SLC12A3, FOXO4, CLCA2,
UBE2K, TPM3, PSAP, SNRPA, PALLD, GRAP2, DCLK1, IGFBP4, TCN1, TGFB3, ALDOA, ITGB8, LATS1, PNMA2, NEK2, ALDH2, WNT11, RPIA, UBA52, FBLL1, PAX6, ACE2, LDHA, PRAMEF12, ALLC,
TNNI3, GLUL, ITGB6, AVPR2, WT1, KLK10, NEDD9, NDRG4, SCARB2, KIR2DL1, PAAF1, NEUROG3, USP15, RHOD, OCA2, SLK, BSND, S100Z, LRP2, TYR, IL20RB, POLG, FAXDC2, TICAM2, TUFM,
PROCR, CA1, ANGPTL4, CDC73, ADRB2, MB, SLC40A1, TMEM11, ACSL4, CDH3, FABP2, IRF3, RAB38, CCDC33, GAD2, OTUD4, FAF2, FDCSP, HTRA1, PARM1, ANOS1, DAXX, SLC16A1, RAD51C, GNG11,
DHRS2, REEP5, H2BC26, STYK1, CMKLR1, H2BC18, FGF9, PRG1, RNF216, DKK4, LDHAL6A, H2BC5, H2BC1, H2BC9, GLG1, OTUD4P1, RERE, NKX2-5, SRPRA, UBB, SPARC, ACOD1, FABP9, AQP5, PSMD3,
GAN, ATG16L2, BCS1L, H2BC7, H2BC4, IER3, CTSW, PDE5A, SIGIRR, ITCH, CD22, YBX1, CKM, MYH11, C1S, TNNT2, TBPL1, CLDN18, APOC2, SULF1, FCGBP, EIF4EBP1, LAMP1, ATG9A, CHM,
OR10A4, STC1, SHMT1, ITGA6, NR0B2, SERPINA7, LRP5, SLC6A7, SMS, RPL7, GH1, TLX1, CYCS, STAB2, PLAGL1, FCGR2A, TLR8, CAMK2G, RPL26L1, SLC16A6, PHYH, ROCK2, ITGB3, SCG2, LAMP2,
TAC4, PTPN4, NME6, CBS, RPL26, ADIPOR2, RDH10, PF4, MCF2, CS, CD24, TRADD, PTBP1, SLC12A1, BRINP3, MYCN, PHACTR3, GNAS, COIL, PARD6G, B4GALT1, PAPPA, SCUBE3, HEXA, SCN8A,
FUT7, TLR10, EMSY, SLC28A2, PTER, TYMS, CPB1, CYP4V2, ADORA2B, AURKAIP1, VENTX, CACNA1G, RELB, MALT1, CD7, FGF4, ANG, SLC30A4, CLCNKB, CACNA1C, IFNL1, FSTL5, ACAT2, NOX3, ANK1,
GPX3, ZMPSTE24, LEPR, CCL4L2, EPHX2, SMARCA2, SMPD1, IL13RA2, UCP1, SPIB, FICD, PHF11, PTBP2, MIR191, TOX2, MED13L, CCL4L1, CFP, PTGDS, CTRL, GATA6, ZNF135, BSN, TBX1, PPP2R5E,
IGFBP2, C19orf33, CYP4F2, PTGDR2, TMLHE, LITAF, NCOA3, RNF138, PLBD2, ADIPOR1, SETD2, BEST4, ASRGL1, C4B, ALDH9A1, DIABLO, LARP7, LTB, WIF1, NPTXR, SETD1A, MMP11, OSMR, ANKRD55, ARPC1A,
FIS1, LANCL2, DVL2, DKK3, IL2RB, HDAC8, BIRC2, FCN1, MAPK13, BTLA, SMTNL1, RPS23, MREG, IL17RC, WNT5A, SERPING1, EPHX1, CDH5, FAM107A, IGLV1-51, SNRPF, DENND1B, CYP26B1, PGLYRP2, DEFA1B,
DEFA1, TCF7L2, SIK1, FPR2, GCGR, SFRP1, RPTOR, PGLYRP3, GC, TLR7, SOCS2, BDNF, FOXM1, SIAE, RAB12, GJB6, HLA-DRB5, CD300LF, CCL3L1, LRP6, AADACL3, MKKS, DUSP3, ADCY1, SEPHS1,
CFB, PFN4, MAP3K4, NFATC2, MUC12, KRT84, HDAC2, GREM2, MMD, LYL1, CNGA1, PIDD1, KMT5B, ALPK1, SAMSN1
